ICD10:H353
Homo sapiens, DISEASES (Jensen lab), knowledge channel; confidence from 1 to 5

Genes annotated directly (2):
- RAX2 (retina and anterior neural fold homeobox 2): confidence 4, UniProtKB-KW
- TLR4 (toll like receptor 4): confidence 4, UniProtKB-KW

Genes annotated directly: confidence 5, MedlinePlus (19):
APOE ASPM BEST1 CETP CFHR1 CFHR2 CFHR3 CFHR4 CFHR5 COL10A1 COL8A1 ELOVL4 F13B FILIP1L FRK LIPC MAP2 TIMP3 TNFRSF10A

Genes annotated directly: confidence 5, MedlinePlus | confidence 4, UniProtKB-KW (14):
FBLN5 C2 CFI C3 ABCA4 CFH CX3CR1 ERCC6 C9 ARMS2 HMCN1 HTRA1 CST3 CFB
